# glycogen storage disease VII

Organism: Mus musculus
Source: Alliance of Genome Resources disease annotations
Evidence codes: IEA electronic annotation; TAS traceable author statement

A glycogen storage disease that is characterized by exercise intolerance, muscle cramping, exertional myopathy, and compensated hemolysis and that has material basis in homozygous or compound heterozygous mutation in the PFKM gene, which encodes muscle phosphofructokinase, on chromosome 12q13.

Associated genes (2):
- Hif1a (hypoxia inducible factor 1, alpha subunit): implicated, TAS (Hif1a<tm3Rsjo>) PMID:15328538
- Pfkm (phosphofructokinase, muscle): implicated, TAS (Pfkm<tm1Fbos>) PMID:19696889 | implicated via orthology, IEA based on PFKM (Hsa)

Identifier: DOID:11721
Synonyms: glycogenosis 7; Glycogen storage disease 7; glycogen storage disease type VII; GSD7; GSD VII; muscle phosphofructokinase deficiencies
Parent terms: is a autosomal recessive disease; is a glycogen storage disease; is a muscular dystrophy
